Gene set: BIOCARTA_ATM_PATHWAY
Species: Homo sapiens
Database: MSigDB 2026.2.Hs, BioCarta pathways
Description: ATM Signaling Pathway. The ataxia telangiectasia-mutated gene (ATM) encodes a protein kinase that acts as a tumor suppressor. ATM activation by ionizing radiation damage to DNA stimulates DNA repair and blocks progression through the cell cycle. Mutation of the ATM gene causes the disease ataxia telangiectasia which which involves an inherited predisposition to some cancers. To play this role ATM interacts with a broad network of proteins, including checkpoint factors (chk1, chk2), tumor suppressors (p53 and BRCA), DNA repair factors (RAD50, RAD51, GADD45), and other signaling molecules (c-Abl and NF-kB). In addition to regulating DNA repair and the cell cycle, ATM can also trigger apoptosis in radiation treated cells.

Members (20):
ABL1, ATM, BRCA1, CDKN1A, CHEK1, CHEK2, GADD45A, JUN, MAPK8, MDM2, MRE11, NBN, NFKB1, NFKBIA, RAD50, RAD51, RBBP8, RELA, TP53, TP73
